Organism: Homo sapiens
Source: CellMarker 2.0
Tissue: Stomach
Condition: Gastric Cancer

Marker genes (2):
- MUC6 (mucin 6, oligomeric mucus/gel-forming (gene/pseudogene)): review (PMID 34702982)
- TFF2 (trefoil factor 2): review (PMID 34702982)

Cell type: Basal gland mucous cell, Stomach, Gastric Cancer
Papers: Mapping the genomic diaspora of gastric cancer. Nature reviews. Cancer 2021 (PMID 34702982)
